Organism: Homo sapiens
Source: miEAA, NPInter precursor

microRNAs (2):
hsa-mir-421 hsa-mir-6838

microRNA set: AC108142.1
